# mir-290

Organism: Homo sapiens
Source: miEAA, miRBase Family precursor

microRNAs (3):
- hsa-mir-371a
- hsa-mir-371b
- hsa-mir-372
